Disease: hereditary hemorrhagic telangiectasia
Species: Xenopus laevis
Database: Alliance of Genome Resources disease annotations
Description: A vascular disease characterized by the presence of multiple arteriovenous malformations that lack intervening capillaries and result in direct connections between arteries and veins.
Identifier: DOID:1270
Synonyms: hereditary hemorrhagic telangiectasia of Rendu, Osler, and Weber; HHT; ORW Disease; Osler's disease; Osler disease; Osler-Rendu disease
Parent terms: is a autosomal dominant disease; is a telangiectasis; is a vascular hemostatic disease; is a Vascular Malformations
Child terms with annotated genes: juvenile polyposis-hereditary hemorrhagic telangiectasia syndrome (4)
Evidence codes: IEA electronic annotation

Associated genes (13):
- acvrl1.L (activin A receptor like type 1 L homeolog): implicated via orthology, IEA based on ACVRL1 (Hsa)
- acvrl1.S (activin A receptor like type 1 S homeolog): implicated via orthology, IEA based on ACVRL1 (Hsa)
- eng.L (endoglin L homeolog): implicated via orthology, IEA based on ENG (Hsa)
- eng.S (endoglin S homeolog): implicated via orthology, IEA based on ENG (Hsa)
- gdf2.L (growth differentiation factor 2 L homeolog): implicated via orthology, IEA based on GDF2 (Hsa)
- smad10.L (SMAD family member 10 L homeolog): implicated via orthology, IEA based on SMAD4 (Hsa)
- smad10.S (SMAD family member 10 S homeolog): implicated via orthology, IEA based on SMAD4 (Hsa)
- smad4.L (SMAD family member 4 L homeolog): implicated via orthology, IEA based on SMAD4 (Hsa)
- smad4.S (SMAD family member 4 S homeolog): implicated via orthology, IEA based on SMAD4 (Hsa)
- tgfb1.L (transforming growth factor beta 1 L homeolog): marker via orthology, IEA based on TGFB1 (Hsa)
- tgfb1.S (transforming growth factor beta 1 S homeolog): marker via orthology, IEA based on TGFB1 (Hsa)
- tnf.L (tumor necrosis factor L homeolog): marker via orthology, IEA based on TNF (Hsa)
- tnf.S (tumor necrosis factor S homeolog): marker via orthology, IEA based on TNF (Hsa)
